Organism: Homo sapiens
Source: DSigDB
Evidence: text mining of abstracts

Genes named with it (5):
- APP (amyloid beta precursor protein): PMID 21798635, 21621296, 21621296, 20167211, 20981484, 19774434
- ACHE (acetylcholinesterase (Yt blood group)): PMID 23740645, 21567838, 21411323, 20345341, 21232021, 22339669
- SH2D3C (SH2 domain containing 3C): PMID 23573147, 21807074, 24646653, 22384101, 23949198, 23220711
- AATF (apoptosis antagonizing transcription factor): PMID 20512794, 23770259, 23176115, 22000936, 21798635, 22420827
- MAOB (monoamine oxidase B): PMID 22204803, 22204803, 24128814, 20981484, 20699087, 20699087

Compound: Tacrine hydrochloride
